# lyase activity

Organism: Schizosaccharomyces pombe
Source: Gene Ontology annotations
Aspect: molecular function
Evidence codes: IEA electronic annotation

Catalysis of the cleavage of C-C, C-O, C-N and other bonds by other means than by hydrolysis or oxidation, or conversely adding a group to a double bond. They differ from other enzymes in that two substrates are involved in one reaction direction, but only one in the other direction. When acting on the single substrate, a molecule is eliminated and this generates either a new double bond or a new ring.

Genes annotated directly (2):
- fum1 (fumarate hydratase): enables, IEA
- gly1 (threonine aldolase Gly1): enables, IEA

Further genes annotated to more specific terms (89):
ilv3 SPOM_SPAC9E9.06C met17 mvd1 tda1 hem2 pha2 aro2 dal1 sdj1 mde1 tdp1 cyt2 htd2 coq4 abz2 SPOM_SPBC24C6.09C tgd1 psd1 duf8901 hsp3102 ade8 fas1 dgc1 leu2
mae2 hsp3104 sen34 nnr2 arg7 hem15 psd3 ade6 lys2 nth1 SPOM_SPAC1039.06 arg41 ggg1 pdc202 SPOM_SPAC23A1.14C hal3 SPOM_SPAC9.06C rib3 ura4 eno102 his5 egt2 sen2 hac1 hem12
cbl1 duf89 pdc102 tyw1 omt2 nce103 cyc3 cyr1 pol4 SPOM_SPAC922.03 spe2 hsp3101 trp2 hem4 pdc201 icl1 glo1 met8 aro1 hsp3103 trp1 tcd1 fba1 aco1 hsp3105
pdc101 trp3 aco2 SPOM_SPAC29B12.13 SPOM_SPBC8E4.05C psd2 snz1 SPOM_SPBC1861.05 sry1 eno101 fol1 phs1 spe1 sen54

Identifier: GO:0016829
Parent terms: is a catalytic activity
Child terms with annotated genes: protoporphyrin ferrochelatase activity (2); carbon-carbon lyase activity (29); carbon-oxygen lyase activity (37); carbon-nitrogen lyase activity (10); carbon-sulfur lyase activity (8); phosphorus-oxygen lyase activity (4); sirohydrochlorin ferrochelatase activity (1); 3'-deoxyribose phosphate lyase activity (1)
